# specific developmental disorder

Organism: Homo sapiens
Source: Harmonizome dataset GWASdb SNP-Disease Associations
Set type: disease
Association: gene-disease associations by manual GWAS curation
Measurement: genetic association by data aggregation from genome-wide association and other genetic association studies

A developmental disorder of mental health that categorizes specific learning disabilities and developmental disorders affecting coordination. (Human Disease Ontology, DOID_0060038)

Genes (793):
NALF1, PRKCH, SEMA6D, CLSTN2, HYCC1, DAZAP1, COX7B2, CUBN, SGCZ, SLC9C2, ANXA10, CDK1, WWOX, CSMD1, TAFA1, NOS1AP, ALOX5AP, NLRP3, UBL3, COL27A1, CNTNAP2, RYR3, OBP2A, SLC39A8, OXR1,
ELP4, ENOX1, RCAN3, PIAS4, CAMTA1, RBFOX1, PTPRM, CRBN, SPATA13, HHLA2, LRBA, RNF13, DPYSL3, ABCA13, CDH8, NKAIN3, LRPPRC, NUAK1, RAMP3, ADAMTS8, OTOF, CIMIP2C, CLPTM1, CELF2, PSPH,
NDST4, AKAP6, COL4A2, RASGRF2, ZBTB16, MAGI1, CERS6, MACROD2, TRIM26, COL23A1, CNTN5, ITIH3, EMP2, ZFYVE28, CACNA1D, THSD4, CSE1L, FHOD3, PAWR, MIR137HG, SMOC1, CNTN4, KIRREL3, ATP8B1, POLR3B,
PHEX, DOCK2, MGMT, OPA3, MYRFL, PKD1L3, PKD1L2, DRC8, LOC100652824, VILL, RGL1, VGLL4, ATXN10, PTPN22, DAB1, MICAL2, CAMK1D, WASHC5, PKHD1, IMMP2L, ZFP28, SLC30A8, ZNF365, DPYD, RNF182,
HMGA2, FOXP1, ELMO1, SLC6A1, RGS6, LDLRAD4, PLEKHA1, ADAMTSL1, DGKH, ATP2C2, MYO18B, ZNF385B, ZNF423, JADE2, GRID2, SENP7, ME3, CDH13, GRIK1, NAV2, CNNM2, NTRK3, KCNIP4, KCNV2, ANK3,
C1QTNF7, PAG1, ZNF385D, CACNA2D2, MBP, STYX, CCDC40, TANK, SYNE1, FGF14, MTUS1, CACNA1C, RBFOX3, FHIT, ZAP70, MAGI2, SYNPR, MUC16, SAMD3, FARP2, POLR1H, SBNO1, EPHX2, PTK2B, PCSK6,
GPC6, MOBP, AS3MT, NT5C2, KIF16B, PICALM, AGBL1, RFFL, HDLBP, UNC13C, COG6, KIAA1217, DLGAP1, RPS6KA2, ATP9A, CHN2, FOXK2, DSCC1, ERLEC1, DLC1, ADARB2, MDGA2, LOC100507377, PALM2AKAP2, SEZ6L,
ADCY2, ESRRG, LRRK2, ELSPBP1, SRGAP3, GRM7, EGFL6, LEKR1, TLK1, BTG4, SLC4A5, NIPAL1, TENM4, CACNB2, PAX5, LRP1B, KDM5A, DNAJC5, PSD3, LOC100134391, NTM, GLIS3, SNX24, CERS2, TAF2,
AOX2P, AK8, PAIP2B, DMD, LINC00316, PISD, RASGEF1A, FREM1, DCDC2, GALK2, SLC38A1, CSMD2, RXRA, LUZP2, ASAP1, BCAS4, MLIP, CTPS2, LDB3, SIRPA, CNTN1, KCNH2, ITGAE, ITGA11, ASTN2,
SMAD7, BPIFC, CAMKMT, PAX3, MED12L, ARID1B, BSN, CLECL1, EDA, LOC145845, CHRNA2, CTDSPL, LINGO2, NTN1, OSMR, BCAR3, TBC1D7, LAYN, ASB1, LONRF3, LPO, RAP1GDS1, SLC6A11, CLEC7A, CSGALNACT2,
AFAP1L1, LOC349160, SMG1, LOC284788, LDAH, CHST11, SLC35H1, MPO, TAP1, RBMS1, LHFPL3, GLP2R, MUCL3, TCF4, SNTG2, CMIP, SLC25A21, CA10, TRAK1, SNTG1, SEMA6A, SUCLG2, TMEFF2, RPS15A, TOGARAM1,
TRAM2, BCAS1, FAM124B, SPAG16, C12orf42, GABRG3, OSBPL10, PDGFRL, TENM2, MEF2C, DGKB, CAPS2, CLEC4A, CFAP221, MAST4, AGR3, ANO7, SEPTIN2, VWA8, PCLO, ADGRF3, ARHGAP15, LINC01588, DNAI2, ABCC9,
MDN1, GALM, SLC13A3, ZDHHC14, DLG2, LOC100288181, PRICKLE2, RELN, SH3GL2, TCF7L1, GAS6, ANO4, SGMS1, ANXA9, HDAC9, CCDC12, ESRRB, SEL1L2, KLHL3, CACNA1A, LOC100506446, RERE, DEPDC5, ZNF816, PREX1,
SLC35F1, CFAP58, STK31, SLC1A1, VTI1A, GORASP2, FHAD1, WDSUB1, POLA1, SORL1, COL6A2, RARRES1, MTUS2, TSHZ2, MORN5, VWC2L, SH3TC2, ZNF681, GLG1, BRD2, PALS2, PUM1, LINC00583, AMPD3, PRKG1,
RHOA, EXOC4, AKAP13, TAFA4, SLC9A2, ATP1A4, ADD1, GABRG1, AFF3, LPP, TMTC1, RAB3C, LINC01550, ATRNL1, CCDC146, SECISBP2L, MIR99AHG, KDM4D, HCN1, ACVR1, RBM45, SPPL3, ROR2, EPB41, HTR4,
ADGRG1, TSPAN9, SYK, PSMA8, SP100, ZNF638, PPM1E, ACYP2, ATP8A2, GALNT10, TRDN, ULK4, SLC22A4, PRDM16, DHX57, TTC39C, DOK6, CRTC3, PCDH9, KRT4, PIWIL4, IGFBP7, TEX14, GDPD4, FBN2,
SOX7, SLC12A8, GLIS1, PRKCE, RCSD1, P2RY14, GPC4, PDE4D, MATN2, NRG1, ANXA6, DIO3, TRPC4, MRPL19, FLNB, MAN2A2, PDE10A, GRM5, FERMT3, CPLX2, CHODL, CEP112, SORBS2, NUCB1, FLNC,
KIF21B, TLL2, PALB2, KIF6, ARHGAP22, CCDST, ZNF804B, MAP1B, DNM1, PERP, PPP2R2B, LIN28B, ANKS1B, BMPR1B, GRID1, GPC3, ADAMTS2, PTCD3, CATSPER3, NCKAP5, RUFY1, MCTP1, SELPLG, ROBO2, SLCO3A1,
GPR139, LOC253573, CHMP7, MEIS2, MNS1, LRRC7, TRPT1, UNC5B, UGT1A10, IL16, DNMT3B, CFAP43, MMP24, SEMA3A, LOC284395, MAPRE1, CRHR1, STIP1, FBXL18, NHEG1, CIDEC, PTPN14, ZMIZ1, GLT8D1, KMT2A,
NT5DC3, EFCAB8, DMRT2, SUPT3H, ARSB, PARD3B, SH2D3C, CREB5, MRM2, SNORC, MAD1L1, MARK2, ST6GAL1, NEDD4L, TCERG1L, CPB2, NTNG1, MFHAS1, MAGI3, SHC4, TOX2, ERCC4, TRIO, GRIN2A, BCL11A,
SGPP2, PPM1K, NEURL1, RIT1, PRPF3, SULF2, ZNF805, CCDC69, NOAZFP, CLEC17A, LINC02898, REEP5, CRYGC, MSRA, ZNF544, CC2D2A, NBAS, ZNF804A, ELOVL6, NMRAL2P, HDAC4, NOS1, MYT1L, ZNF695, ATXN2,
ADGRL3, SH2B3, LOC643542, LRP2, QSOX1, PAMR1, LOC100506974, ALDH4A1, MBOAT1, NAPRT, SLC17A8, PPM1H, ABCA3, TEX9, VAV3, CCDC28B, LRFN5, TNFSF14, LOXL3, ITPR2, SH3BP5, HK1, NXPH1, SRGAP1, BOLA3,
PHF2P1, NYAP2, FSTL5, STAP1, PLXNA2, CERK, PLCL1, DOCK10, FURIN, GDA, ADAMTS5, FRMD4A, WWTR1, CCDC102B, PRKAG2, FMNL3, ZNF75A, DDX31, KIF1B, ATXN1, DOCK9, GABPB1, PTPRJ, DHCR7, ERICH3,
SPATS2, E2F5, PTPRG, PLA2R1, YAE1, NT5C3A, IL20RA, TLL1, TKT, PREP, CRMP1, HNF1A, WIPI1, LOC100132891, NADSYN1, DCLK1, ELOC, BDNF, RAB8B, AAA1, PRUNE2, SPOCK3, PEX5L, GALNT13, SLIT1,
GPX6, ATP11A, TP63, XPO1, MTHFD2, SNX29, MYBPC1, GRK5, CTNNA2, BDNF-AS, C21orf91, NRXN1, TRIOBP, KCNT2, CYRIB, MAP2K3, QPRT, XKR3, ATP2C1, ZC3HAV1, E2F8, PDE9A, ESR1, MED27, ALDH1L1-AS2,
KANK2, ZC4H2, TACR1, HKDC1, BMPR1A, PLCL2, ACSL1, LOC63930, UCHL1, ITGA1, ADCYAP1R1, ZNF512, SKIL, TBC1D31, ANKRD55, ELAPOR2, NPAS3, MEGF6, PUM2, RAB11FIP4, WWP2, HDGFL3, THSD7B, CASC15, EYS,
SULT1E1, STX8, RPA1, CADM2, CNTNAP5, THRB, NSD1, DNAJC6, SLC24A4, CALCR, GIGYF1, ADGB, KCNIP1, CCSER1, RORA, LHFPL6, ERBIN, LENG8, GRM3, FOXO3, TMEM87B, LSAMP, SLC22A3, LRRC31, CPNE8,
GUCY1A2, AJAP1, RUFY4, PRKCB, FLRT2, ZFP14, L3MBTL4, CCSAP, CDCP1, XKR4, ENPP6, CHST10, CACNA2D1, FKBP5, CCDC82, CDH9, PALD1, KCTD1, MASTL, DNAH17, SHISA9, IQGAP2, ACADM, UVRAG, AKAP7,
TNR, RASSF2, PIP4K2B, MYO5B, UGT2B4, TMEM132B, STC2, CYRIA, PEBP4, HNF1B, NUMB, SLC10A7, SIRPB1, RGS7BP, FILIP1, AP2A2, GPC5, TRPA1, SLC24A3, MEGF9, ARHGEF16, ZFP82, ADCK1, CENPC, TP53BP1,
LILRP2, IL1RAPL1, GNB1L, STK39, LOC152225, ZNF277, ADCY10, GJA1, GTPBP10, LTBP1, HCRTR1, ANO1, NXN, COBL, PIK3R1, MMP7, KRT71, GPR156, CRTAC1, IRAK2, ADAMTS1, ZNF516, NCAM2, CADPS2, CPLX4,
CCDC33, MTHFS, SLC67A2, SEMA3E, CPA1, DDX27, CHRNA7, MAP1A, CPA5, ZFAT, E2F3, KSR2, MAST3, EMP3, SEL1L3, MAP3K5, ADAMTS16, EXD2, CHST4, C1orf159, DMXL1, ST8SIA1, URB2, LZTS2, POU6F2,
LOC100506023, SARDH, E2F2, PDZD7, GRIK4, GABPA, FHIP1A, SGSM3, PPP1R1C, GFI1B, DENND3, ZSCAN29, CCDC124, PCDHB13, PCGF3, DNAH5, KCND3, CCDC85C

Link: http://jjwanglab.org/gwasdb/gwasdb2/gwasdb2/go_trait/DOID:0060038
